GDAP2 (Homo sapiens): relations recorded in MSigDB transcription factor motif sets

GDAP2 has its expression controlled by LEF1; NKX2-1.